Organism: Saccharomyces cerevisiae
Source: YeastEnrichr library PPI Hubs BioGRID 2018
Set type: interaction partners of the named gene

Genes (58):
- ACB1 (long-chain fatty acid transporter ACB1)
- ADE16 (bifunctional phosphoribosylaminoimidazolecarboxamide formyltransferase/IMP cyclohydrolase ADE16)
- ADE17 (bifunctional phosphoribosylaminoimidazolecarboxamide formyltransferase/IMP cyclohydrolase ADE17)
- C9ORF16
- CAD1 (Cad1p)
- COG2 (Golgi transport complex subunit COG2)
- CRN1 (coronin)
- DTNBP1
- EHT1 (medium-chain fatty acid ethyl ester synthase/esterase)
- FTH1 (Fth1p)
- GCD7 (translation initiation factor eIF2B subunit beta)
- GCN3 (translation initiation factor eIF2B subunit alpha)
- GCN5 (histone acetyltransferase GCN5)
- GIS2 (mRNA-binding translational activator GIS2)
- GTR1 (Rag GTPase GTR1)
- HHT1 (histone H3)
- HHT2 (histone H3)
- INO1 (inositol-3-phosphate synthase INO1)
- KAP104 (Kap104p)
- KRT15
- MED4 (Med4p)
- MEH1 (Meh1p)
- NAB2 (mRNA-binding protein NAB2)
- NFI1 (SUMO ligase NFI1)
- PGM2 (phosphoglucomutase PGM2)
- PMC1 (calcium-transporting ATPase PMC1)
- RAD50 (MRX complex DNA-binding subunit)
- RAD59 (Rad59p)
- RAV1 (Rav1p)
- RAV2 (Rav2p)
- SBP1 (Sbp1p)
- SKP1 (SCF ubiquitin ligase subunit SKP1)
- SLF1 (Slf1p)
- SNA3 (Sna3p)
- SNA4 (Sna4p)
- SNC2 (SNAP receptor SNC2)
- SNX4 (Snx4p)
- SPS1 (putative serine/threonine protein kinase SPS1)
- SPT10 (Spt10p)
- SPT21 (Spt21p)
- SPT7 (SAGA histone acetyltransferase complex subunit SPT7)
- SPT8 (SAGA complex subunit SPT8)
- SRO9 (Sro9p)
- SSB2 (Hsp70 family ATPase SSB2)
- STV1 (H(+)-transporting V0 sector ATPase subunit a)
- TDO2
- VMA1 (H(+)-transporting V1 sector ATPase subunit A)
- VMA10 (H(+)-transporting V1 sector ATPase subunit G)
- VMA13 (H(+)-transporting V1 sector ATPase subunit H)
- VMA2 (H(+)-transporting V1 sector ATPase subunit B)
- VMA21 (Vma21p)
- VMA4 (H(+)-transporting V1 sector ATPase subunit E)
- VMA5 (H(+)-transporting V1 sector ATPase subunit C)
- VMA6 (H(+)-transporting V0 sector ATPase subunit d)
- VMA7 (H(+)-transporting V1 sector ATPase subunit F)
- VPH1 (H(+)-transporting V0 sector ATPase subunit a)
- YKU80 (ATP-dependent DNA helicase YKU80)
- YPP1 (Ypp1p)

Gene set: VMA8
